Resolution of Sister Chromatid Cohesion
Rattus norvegicus, Reactome, Enrichment Map gene sets

Identifier: R-RNO-2500257.1
Note: members projected from human orthologs

Genes (107):
- Ahctf1 (AT hook containing transcription factor 1)
- Aurkb (aurora kinase B)
- B9d2 (B9 domain containing 2)
- Birc5 (baculoviral IAP repeat-containing 5)
- Bub1 (BUB1 mitotic checkpoint serine/threonine kinase)
- Bub1b (BUB1 mitotic checkpoint serine/threonine kinase B)
- Ccnb1 (cyclin B1)
- Ccnb2 (cyclin B2)
- Ccnb2-ps2 (cyclin B2, pseudogene 2)
- Cdc20 (cell division cycle 20)
- Cdca5 (cell division cycle associated 5)
- Cdca8 (cell division cycle associated 8)
- Cdk1 (cyclin-dependent kinase 1)
- Cenpa (centromere protein A)
- Cenpc (centromere protein C)
- Cenpe (centromere protein E)
- Cenpf (centromere protein F)
- Cenph (centromere protein H)
- Cenpi (centromere protein I)
- Cenpk (centromere protein K)
- Cenpl (centromere protein L)
- Cenpm (centromere protein M)
- Cenpn (centromere protein N)
- Cenpo (centromere protein O)
- Cenpp (centromere protein P)
- Cenpq (centromere protein Q)
- Cenpt (centromere protein T)
- Cenpu (centromere protein U)
- Ckap5 (cytoskeleton associated protein 5)
- Clasp1 (cytoplasmic linker associated protein 1)
- Clasp2 (cytoplasmic linker associated protein 2)
- Clip1 (CAP-GLY domain containing linker protein 1)
- Dsn1 (DSN1 component of MIS12 kinetochore complex)
- Dync1h1 (dynein cytoplasmic 1 heavy chain 1)
- Dync1i1 (dynein cytoplasmic 1 intermediate chain 1)
- Dync1i2 (dynein cytoplasmic 1 intermediate chain 2)
- Dync1li1 (dynein cytoplasmic 1 light intermediate chain 1)
- Dync1li2 (dynein, cytoplasmic 1 light intermediate chain 2)
- Dynll1 (dynein light chain LC8-type 1)
- Dynll2 (dynein light chain LC8-type 2)
- Ercc6l (ERCC excision repair 6 like, spindle assembly checkpoint helicase)
- Firrm (FIGNL1 interacting regulator of recombination and mitosis)
- Hdac8 (histone deacetylase 8)
- Incenp (inner centromere protein)
- Itgb3bp (integrin subunit beta 3 binding protein)
- Kif18a (kinesin family member 18A)
- Kif2a (kinesin family member 2A)
- Kif2b (kinesin family member 2B)
- Kif2c (kinesin family member 2C)
- Knl1 (kinetochore scaffold 1)
- Kntc1 (kinetochore associated 1)
- Mad1l1 (mitotic arrest deficient 1 like 1)
- Mad2l1 (mitotic arrest deficient 2 like 1)
- Mapre1 (microtubule-associated protein, RP/EB family, member 1)
- Mis12 (MIS12 kinetochore complex component)
- Ndc80 (NDC80 kinetochore complex component)
- Nde1 (nudE neurodevelopment protein 1)
- Ndel1 (nudE neurodevelopment protein 1-like 1)
- Nsl1 (NSL1 component of MIS12 kinetochore complex)
- Nudc (nuclear distribution C, dynein complex regulator)
- Nuf2 (NUF2 component of NDC80 kinetochore complex)
- Nup107 (nucleoporin 107)
- Nup133 (nucleoporin 133)
- Nup160 (nucleoporin 160)
- Nup37 (nucleoporin 37)
- Nup43 (nucleoporin 43)
- Nup85 (nucleoporin 85)
- Nup98 (nucleoporin 98 and 96 precursor)
- Pafah1b1 (platelet-activating factor acetylhydrolase 1b, regulatory subunit 1)
- Pds5a (PDS5 cohesin associated factor A)
- Pds5b (PDS5 cohesin associated factor B)
- Plk1 (polo-like kinase 1)
- Pmf1 (polyamine-modulated factor 1)
- Ppp1cc (protein phosphatase 1 catalytic subunit gamma)
- Ppp2ca (protein phosphatase 2 catalytic subunit alpha)
- Ppp2cb (protein phosphatase 2 catalytic subunit beta)
- Ppp2r1a (protein phosphatase 2 scaffold subunit A alpha)
- Ppp2r1b (protein phosphatase 2 scaffold subunit A beta)
- Ppp2r5a (protein phosphatase 2, regulatory subunit B', alpha)
- Ppp2r5b (protein phosphatase 2, regulatory subunit B', beta)
- Ppp2r5c (protein phosphatase 2, regulatory subunit B', gamma)
- Ppp2r5d (protein phosphatase 2, regulatory subunit B', delta)
- Ppp2r5e (protein phosphatase 2 regulatory subunit B', epsilon)
- Rad21 (RAD21 cohesin complex component)
- Ranbp2 (RAN binding protein 2)
- Rangap1 (RAN GTPase activating protein 1)
- Rcc2 (regulator of chromosome condensation 2)
- Rps27 (ribosomal protein S27)
- Sec13 (SEC13, nuclear pore and COPII component)
- Sgo1 (shugoshin 1)
- Sgo2 (shugoshin 2)
- Ska1 (spindle and kinetochore associated complex subunit 1)
- Ska2 (spindle and kinetochore associated complex subunit 2)
- Ska2l1 (spindle and kinetochore associated complex subunit 2 like 1)
- Smc1a (structural maintenance of chromosomes 1A)
- Smc3 (structural maintenance of chromosomes 3)
- Spc24 (SPC24 component of NDC80 kinetochore complex)
- Spc25 (SPC25 component of NDC80 kinetochore complex)
- Spdl1 (spindle apparatus coiled-coil protein 1)
- Stag1 (STAG1 cohesin complex component)
- Stag2 (STAG2 cohesin complex component)
- Taok1 (TAO kinase 1)
- Wapl (WAPL cohesin release factor)
- Xpo1 (exportin 1)
- Zw10 (zw10 kinetochore protein)
- Zwilch (zwilch kinetochore protein)
- Zwint (ZW10 interacting kinetochore protein)
